GO term: monoatomic anion transport
Species: Bos taurus
Database: Gene Ontology annotations
Description: The directed movement of a monoatomic anion, into, out of or within a cell, or between cells, by means of some agent such as a transporter or pore. Monatomic anions (also called simple anions) are negatively charged ions consisting of exactly one atom.
Identifier: GO:0006820
Parent terms: is a monoatomic ion transport
Child terms with annotated genes: chloride transport (88); iodide transport (6); monoatomic anion transmembrane transport (103)
Aspect: biological process
Evidence codes: IEA electronic annotation; ISS sequence or structural similarity

Genes annotated directly (2):
- VDAC1 (voltage dependent anion channel 1): involved in, ISS
- VDAC2 (voltage dependent anion channel 2): involved in, ISS; IEA

Genes annotated directly: involved in, IEA (10):
- SLC4A1 (solute carrier family 4 member 1)
- SLC4A10 (solute carrier family 4 member 10)
- SLC4A11 (solute carrier family 4 member 11)
- SLC4A2 (solute carrier family 4 member 2)
- SLC4A3 (solute carrier family 4 member 3)
- SLC4A4 (solute carrier family 4 member 4)
- SLC4A5 (solute carrier family 4 member 5)
- SLC4A7 (solute carrier family 4 member 7)
- SLC4A8 (solute carrier family 4 member 8)
- SLC4A9 (solute carrier family 4 member 9)

Further genes annotated to more specific terms (98):
VDAC3, SLC12A2, GABRP, SLC1A3, CLCN1, SLC26A7, CLCN6, ANO1, KCNK1, SLC6A1, GPHR, LRRC8C, KCNQ1, CLCN3, SLC17A3, GLRA3, SLC39A14, LOC784768, UCP2, CLIC5, GABRA5, GABRQ, BEST3, CLCC1, SLC26A3,
GABRA2, TTYH1, SLC17A6, GABRB3, GLRA1, ANO5, SLC17A7, SLC12A8, CLCA2, LRRC8E, BEST2, CLCA3, MCOLN1, CLCA1, P2RY4, SLC26A11, TMEM87A, CLNS1A, ANO8, GABRB2, CLIC2, ANO10, SLC26A10, SLC12A6, GABRB1,
CLCN7, GABRR2, SLC26A5, CLIC1, GABRE, SLC19A1, SLC5A6, LRRC8B, GABRG3, SLC12A9, SLC12A1, SLC26A4, GABRA3, GLRA4, CLCN5, GABRA1, GABRR3, SLC12A7, SLC12A3, CFTR, SLC12A5, BSND, CLCN2, GABRG2, CLCNK,
SLC26A2, ANO2, TMC4, SLC5A5, GLRB, PACC1, BEST4, SLC6A2, CLCN4, SLC26A8, GABRG1, SLC1A1, SLC12A4, SLC25A14, BEST1, TTYH3, CLCA4, A0A3Q1MAH7, GABRA6, GABRA4, TTYH2, LRRC8A, CLIC4
